Organism: Canis lupus familiaris
Source: Gene Ontology annotations
Aspect: molecular function
Evidence codes: IEA electronic annotation

Genes annotated directly: enables, IEA (5):
ACTN2, ARFGAP2, CACHD1, NHERF1, SMDT1

Further genes annotated to more specific terms (5):
- LRRC26 (leucine rich repeat containing 26)
- LRRC38 (leucine rich repeat containing 38)
- LRRC52 (leucine rich repeat containing 52)
- LRRC55 (leucine rich repeat containing 55)
- NRROS (negative regulator of reactive oxygen species)

GO term: channel activator activity
Direct interaction with a channel (binding or modification), resulting in its opening. A channel catalyzes energy-independent facilitated diffusion, mediated by passage of a solute through a transmembrane aqueous pore or channel.
Identifier: GO:0099103
Synonyms: channel gating activity
Parent terms: is a channel regulator activity; is a transporter activator activity
Child terms with annotated genes: potassium channel activator activity (5)
